Relations of Homo sapiens BAG3 in curated interaction databases, through Pathway Commons

BAG3 interacts with AAMDC (BioGRID) [PMID 23824909]; AAR2 (BioGRID) [PMID 28515276]; ABAT (BioGRID) [PMID 23824909]; ACAT2 (BioGRID) [PMID 23824909]; ACD (IntAct/BioGRID) [PMID 21044950]; ACLY (BioGRID) [PMID 22863883]; ACTB (BioGRID) [PMID 34079125]; ADI1 (BioGRID) [PMID 23824909]; AGPAT1 (BioGRID) [PMID 23824909]; AIF1L (BioGRID) [PMID 23824909]; AIFM1 (BioGRID) [PMID 23824909]; AIMP2 (BioGRID) [PMID 23824909]; AK2 (BioGRID) [PMID 23824909]; AKR1C4 (BioGRID) [PMID 23824909]; AKR7A3 (BioGRID) [PMID 23824909]; ALDH3B1 (BioGRID) [PMID 23824909, 33961781]; ALDOC (BioGRID) [PMID 23824909]; ALG1 (BioGRID) [PMID 23824909]; AMOT (IntAct/BioGRID) [PMID 19615732, 25036637]; ANKRD39 (BioGRID) [PMID 23824909]; ANKS1A (BioGRID) [PMID 23824909]; ANXA1 (BioGRID) [PMID 23824909]; ANXA10 (BioGRID) [PMID 23824909]; ANXA11 (BioGRID) [PMID 23824909]; ANXA2 (BioGRID) [PMID 23824909].
BAG3 interacts with ANXA5 (BioGRID) [PMID 23824909]; AP5Z1 (BioGRID) [PMID 33961781]; API5 (BioGRID) [PMID 23824909]; ARPC1A (IntAct/BioGRID) [PMID 26496610]; ARPC2 (BioGRID) [PMID 23824909]; ARRDC3 (IntAct/BioGRID) [PMID 25416956, 32296183]; ASL (BioGRID) [PMID 23824909]; ATG3 (BioGRID) [PMID 23824909, 28103122]; ATG4B (BioGRID) [PMID 23824909]; ATG7 (BioGRID) [PMID 23824909]; ATN1 (IntAct/BioGRID) [PMID 32296183, 32814053]; ATXN3 (BioGRID) [PMID 23824909]; ATXN7L2 (BioGRID) [PMID 32296183]; AURKB (BioGRID) [PMID 31586073]; BAG1 (BioGRID) [PMID 22939629]; BAG2 (BioGRID) [PMID 23824909]; BAG5 (BioGRID) [PMID 32850835]; BAIAP2L1 (IntAct/BioGRID) [PMID 32296183]; BAP1 (BioGRID) [PMID 35446349]; BAX (BioGRID) [PMID 23824909]; BCL2 (BIND/BioGRID/HPRD) [PMID 11513873, 11527400, 23341456]; BCL2L11 (BioGRID) [PMID 23824909]; BCLAF1 (BioGRID) [PMID 23824909]; BDKRB2 (BioGRID) [PMID 23824909]; BEAN1 (BioGRID) [PMID 23824909].
BAG3 interacts with BID (BioGRID) [PMID 23824909]; BLZF1 (IntAct) [PMID 32296183]; BMF (BioGRID) [PMID 23824909]; BMI1 (IntAct) [PMID 34316702]; BNIP3 (BioGRID) [PMID 31500722]; BNIP3L (BioGRID) [PMID 31500722]; BOD1 (IntAct) [PMID 32814053]; C1QTNF7 (BioGRID) [PMID 23824909]; CA3 (BioGRID) [PMID 23824909]; CAMK1D (BioGRID) [PMID 23824909]; CAPN1 (BioGRID) [PMID 23824909]; CAPZA1 (BioGRID) [PMID 20884878]; CAPZB (BioGRID) [PMID 20884878]; CASP3 (BioGRID) [PMID 26344197]; CAVIN1 (BioGRID) [PMID 23824909]; CBFB (BioGRID) [PMID 31253590]; CCDC186 (BioGRID) [PMID 23824909]; CCDC88C (BioGRID) [PMID 23824909]; CCNF (BioGRID) [PMID 36114006]; CCT5 (IntAct) [PMID 32814053]; CCT7 (BioGRID) [PMID 23824909]; CD40 (BioGRID) [PMID 23824909]; CDC6 (BIND) [PMID 11527400]; CDCA3 (BioGRID) [PMID 23824909]; CDH1 (BioGRID) [PMID 25468996].
BAG3 interacts with CDK1 (BioGRID) [PMID 23824909]; CDK17 (BioGRID) [PMID 23824909]; CDK5RAP1 (BioGRID) [PMID 23824909]; CDKN1B (BioGRID) [PMID 28624440]; CEP162 (IntAct/BioGRID) [PMID 26496610]; CFAP298 (BioGRID) [PMID 23824909]; CFAP299 (BioGRID) [PMID 23824909]; CFTR (IntAct/BioGRID) [PMID 26618866, 31324722, 36012204]; CHMP4C (BioGRID) [PMID 31586073]; CKAP5 (BioGRID) [PMID 23824909]; CLCN5 (BioGRID) [PMID 23824909]; CLK1 (BioGRID) [PMID 23824909]; CLTA (BioGRID) [PMID 34079125]; CMBL (BioGRID) [PMID 23824909]; CMTM1 (BioGRID) [PMID 23824909]; CNOT7 (BioGRID) [PMID 23824909]; CNST (BioGRID) [PMID 23824909]; CNTN4 (BioGRID) [PMID 23824909]; COA8 (BioGRID) [PMID 23824909]; COASY (BioGRID) [PMID 23824909]; COPE (BioGRID) [PMID 23824909]; COPS4 (BioGRID) [PMID 23824909]; COPZ1 (BioGRID) [PMID 23824909]; CPNE1 (BioGRID) [PMID 23824909]; CPNE2 (BioGRID) [PMID 23824909].
BAG3 interacts with CPSF6 (IntAct/BioGRID) [PMID 32296183, 35066290]; CRACR2B (BioGRID) [PMID 23824909]; CRIP2 (BioGRID) [PMID 23824909]; CRK (BioGRID) [PMID 23824909]; CRKL (BioGRID) [PMID 23824909]; CRYAA (IntAct/BioGRID) [PMID 32814053, 33961781]; CRYAB (IntAct/BioGRID) [PMID 21423662, 26186194, 28514442, 33961781]; CSDE1 (BioGRID) [PMID 35066290]; CSRP1 (BioGRID) [PMID 23824909]; CSTB (BioGRID) [PMID 23824909]; CTBP1 (BioGRID) [PMID 23824909]; CTDSP1 (IntAct/BioGRID) [PMID 32296183]; CTSA (BioGRID) [PMID 23824909]; CUL1 (BioGRID) [PMID 34237211]; CUL4A (BioGRID) [PMID 32235678]; CUL4B (BioGRID) [PMID 23824909]; CYP2W1 (BioGRID) [PMID 33961781]; CYSRT1 (IntAct/BioGRID) [PMID 32296183]; CYSTM1 (IntAct/BioGRID) [PMID 32296183]; DAZAP2 (IntAct/BioGRID/HPRD) [PMID 16189514, 25416956, 32296183]; DBNL (BioGRID) [PMID 23824909]; DBR1 (BioGRID) [PMID 23824909]; DCD (BioGRID) [PMID 23824909]; DCTN1 (IntAct/BioGRID) [PMID 21252941, 33783327]; DDI2 (BioGRID) [PMID 23824909].
BAG3 interacts with DDX1 (BioGRID) [PMID 35066290]; DENND2D (BioGRID) [PMID 33961781]; DHX8 (BioGRID) [PMID 23824909]; DIMT1 (BioGRID) [PMID 23824909]; DLG3 (BioGRID) [PMID 23824909]; DNAJA2 (BioGRID) [PMID 35066290]; DNAJB1 (BioGRID) [PMID 30559338]; DNAJB3 (BioGRID) [PMID 23824909]; DNAJB4 (BioGRID) [PMID 23824909]; DNAJB6 (IntAct/BioGRID) [PMID 22366786, 25036637, 30559338]; DNAJC5 (BioGRID) [PMID 33957083]; DNM2 (IntAct/BioGRID) [PMID 32296183]; DOCK8 (IntAct/BioGRID) [PMID 26496610]; DOHH (BioGRID) [PMID 23824909]; DOK4 (BioGRID) [PMID 23824909]; DPCD (BioGRID) [PMID 23824909]; DPH2 (BioGRID) [PMID 23824909]; DPP10 (BioGRID) [PMID 23824909]; DTX3 (IntAct/BioGRID) [PMID 32296183]; DUSP23 (BioGRID) [PMID 23824909]; DVL1 (BioGRID) [PMID 32296183]; DVL2 (IntAct/BioGRID/HPRD) [PMID 16189514, 21516116, 31340145, 36398662]; DYNC1H1 (IntAct) [PMID 32814053]; DYNC2LI1 (IntAct) [PMID 21252941]; DYNLT1 (BioGRID) [PMID 21252941].
BAG3 interacts with DYNLT4 (BioGRID) [PMID 33961781]; ECE2 (BioGRID) [PMID 23824909]; ECI2 (BioGRID) [PMID 23824909]; EEF1AKMT4 (BioGRID) [PMID 23824909]; EEF1AKMT4-ECE2 (BioGRID) [PMID 23824909]; EFCAB2 (BioGRID) [PMID 23824909]; EFTUD2 (BioGRID) [PMID 28515276]; EGFR (BioGRID) [PMID 35384245]; EGR4 (IntAct/BioGRID) [PMID 32296183]; EIF4A2 (BioGRID) [PMID 23824909]; EIF4EBP2 (BioGRID) [PMID 23824909]; ELMO1 (BioGRID) [PMID 23824909]; ENO1 (BioGRID) [PMID 35066290]; ENOPH1 (IntAct/BioGRID) [PMID 26496610]; ENTREP1 (IntAct/BioGRID/HPRD) [PMID 16189514, 34927784]; ENTREP3 (IntAct/BioGRID) [PMID 28514442]; ETFA (BioGRID) [PMID 22863883]; EVL (BioGRID) [PMID 23824909]; EWSR1 (BioGRID) [PMID 24999758]; EXOSC1 (BioGRID) [PMID 23824909]; EYA2 (IntAct/BioGRID) [PMID 27880917, 32296183]; EYA4 (BioGRID) [PMID 27432908]; EZH2 (BioGRID) [PMID 36517590]; EZR (BioGRID) [PMID 23824909, 34079125]; F12 (BioGRID) [PMID 33961781].
BAG3 interacts with FAM107B (BioGRID) [PMID 23824909]; FAM111B (IntAct/BioGRID) [PMID 26496610]; FAM118A (BioGRID) [PMID 23824909]; FAM168A (BioGRID) [PMID 23824909]; FAM168B (IntAct/BioGRID) [PMID 32296183]; FBXO7 (BioGRID) [PMID 27503909]; FBXW11 (BioGRID) [PMID 25515538]; FKBP1A (BioGRID) [PMID 23824909]; FKBP5 (BioGRID) [PMID 35831314]; FLCN (BioGRID) [PMID 23824909]; FMR1 (BioGRID) [PMID 23824909]; FOSB (BioGRID) [PMID 23824909]; FOXD4L1 (IntAct/BioGRID) [PMID 32296183]; FOXO1 (BioGRID) [PMID 36964488]; FUZ (BioGRID) [PMID 23824909]; FZR1 (BioGRID) [PMID 33306668]; G3BP1 (BioGRID) [PMID 26777405]; G6PD (BioGRID) [PMID 23824909]; GAB1 (BioGRID) [PMID 23824909]; GALE (BioGRID) [PMID 23824909]; GALK1 (BioGRID) [PMID 23824909]; GBF1 (BioGRID) [PMID 31519766]; GDI2 (BioGRID) [PMID 23824909]; GFAP (BioGRID) [PMID 34079125]; GFRA1 (BioGRID) [PMID 23824909].
BAG3 interacts with GFUS (BioGRID) [PMID 23824909]; GGA1 (BioGRID) [PMID 23824909]; GGN (IntAct/BioGRID) [PMID 32296183]; GH1 (BioGRID) [PMID 23824909]; GLIS3 (IntAct/BioGRID) [PMID 32296183]; GLRX2 (BioGRID) [PMID 23824909]; GLS (BioGRID) [PMID 30910998]; GMDS (BioGRID) [PMID 23824909]; GNAI3 (BioGRID) [PMID 23824909]; GNAO1 (BioGRID) [PMID 23824909]; GORASP2 (BioGRID) [PMID 22939629]; GPC4 (BioGRID) [PMID 23824909]; GPI (BioGRID) [PMID 23824909]; GPKOW (BioGRID) [PMID 23824909]; GPR119 (BioGRID) [PMID 23824909]; GRB2 (BioGRID) [PMID 23824909]; GSKIP (BioGRID) [PMID 23824909]; GSTA1 (BioGRID) [PMID 23824909]; GSTA3 (BioGRID) [PMID 23824909]; GSTA4 (BioGRID) [PMID 23824909]; GSTM3 (BioGRID) [PMID 23824909]; GSTM4 (BioGRID) [PMID 23824909]; GSTO1 (BioGRID) [PMID 23824909]; GSTZ1 (BioGRID) [PMID 23824909]; HAAO (BioGRID) [PMID 23824909].
BAG3 interacts with HAGH (BioGRID) [PMID 23824909]; HBG1 (BioGRID) [PMID 23824909]; HDAC1 (BioGRID) [PMID 34709266]; HDAC2 (BioGRID) [PMID 30737378]; HDAC6 (BioGRID) [PMID 23824909]; HELT (IntAct/BioGRID) [PMID 32296183]; HERC4 (IntAct/BioGRID) [PMID 26496610]; HNRNPK (BioGRID) [PMID 23824909]; HNRNPU (BioGRID) [PMID 23824909]; HNRNPUL1 (BioGRID) [PMID 23824909]; HSF1 (IntAct/BioGRID) [PMID 23824909, 25036637, 27173435]; HSF2 (IntAct) [PMID 25036637]; HSP90AA1 (BioGRID) [PMID 23824909]; HSP90AB1 (BioGRID) [PMID 22863883, 23824909]; HSPA1A (IntAct/BioGRID/HPRD) [PMID 9873016, 10980614, 11527400, 19229298, 21252941, 23824909 and 6 more]; HSPA1B (IntAct/BioGRID/HPRD) [PMID 9873016, 10980614, 11527400, 19229298, 21252941, 23824909 and 6 more]; HSPA1L (BioGRID) [PMID 23824909, 33957083]; HSPA2 (BioGRID) [PMID 23824909, 33957083]; HSPA4 (BioGRID) [PMID 12750378, 19229298, 20368414, 21233200, 23824909, 28859986 and 3 more]; HSPA5 (BioGRID) [PMID 24080088]; HSPA6 (BioGRID) [PMID 33957083]; HSPA7 (BioGRID) [PMID 10980614, 11527400, 23824909, 26496610, 30559338, 32687490 and 3 more]; HSPA8 (IntAct/BioGRID/HPRD) [PMID 9873016, 21233200, 21423662, 23824909, 25036637, 25416956 and 7 more]; HSPB1 (IntAct/BioGRID) [PMID 25036637, 25277244, 26496610, 30559338, 32814053, 35066290]; HSPB2 (IntAct/BioGRID) [PMID 32296183, 33961781].
BAG3 interacts with HSPB2-C11orf52 (BioGRID) [PMID 32296183]; HSPB6 (IntAct/BioGRID) [PMID 23824909, 26186194, 28514442, 33961781]; HSPB7 (IntAct/BioGRID) [PMID 32296183]; HSPB8 (IntAct/BioGRID/HPRD) [PMID 11591653, 16189514, 21516116, 25036637, 26496610, 28514442 and 6 more]; HTT (IntAct/BioGRID) [PMID 26496610]; IGF2BP1 (BioGRID) [PMID 23824909]; IKBKG (IntAct/DIP/BioGRID) [PMID 20368414]; IL36B (BioGRID) [PMID 23824909]; INCA1 (IntAct/BioGRID) [PMID 32296183]; INF2 (BioGRID) [PMID 33961781]; INIP (BioGRID) [PMID 23824909]; IRAK1 (BioGRID) [PMID 21903422]; IRAK2 (IntAct/BioGRID) [PMID 21903422]; ISG15 (BioGRID) [PMID 23824909]; JRK (BioGRID) [PMID 23824909]; KBTBD4 (BioGRID) [PMID 33417871]; KCND2 (IntAct/BioGRID) [PMID 28514442, 33961781]; KCNK3 (IntAct) [PMID 36012204]; KCTD13 (IntAct) [PMID 32814053]; KDM1A (BioGRID) [PMID 34709266]; KEAP1 (IntAct/BioGRID) [PMID 26496610]; KIF14 (BioGRID) [PMID 31586073]; KIF20A (BioGRID) [PMID 31586073]; KIF23 (BioGRID) [PMID 31586073]; KLHL10 (BioGRID) [PMID 33961781].
BAG3 interacts with KLHL33 (BioGRID) [PMID 33961781]; KLHL34 (IntAct/BioGRID) [PMID 28514442, 33961781]; KLK6 (IntAct) [PMID 32814053]; KRT19 (BioGRID) [PMID 23824909, 34079125]; KRT79 (BioGRID) [PMID 23824909]; LAMA1 (IntAct/BioGRID) [PMID 26496610]; LAMTOR1 (BioGRID) [PMID 23824909]; LAPTM5 (BioGRID) [PMID 23824909]; LCK (BioGRID) [PMID 34079125]; LDLRAD4 (BioGRID) [PMID 33961781]; LENG8 (IntAct/BioGRID) [PMID 32296183]; LIFR (IntAct/BioGRID) [PMID 26496610]; LITAF (IntAct/BioGRID) [PMID 23824909, 25416956, 31515488, 32296183]; LMBR1L (BioGRID) [PMID 31073040]; LOXL4 (BioGRID) [PMID 33961781]; LPAR4 (BioGRID) [PMID 23824909]; LRATD1 (BioGRID) [PMID 23824909]; LRBA (BioGRID) [PMID 23824909]; LRRK1 (IntAct/BioGRID) [PMID 24947832, 29513927]; LRRK2 (IntAct/BioGRID) [PMID 24510904]; LSM5 (BioGRID) [PMID 23824909]; LSP1 (BioGRID) [PMID 23824909]; LYZL4 (BioGRID) [PMID 23824909]; MACROD1 (BioGRID) [PMID 23824909]; MAGED1 (IntAct/BioGRID) [PMID 25416956, 32296183].
BAG3 interacts with MAP2K2 (BioGRID) [PMID 33961781]; MAP3K4 (IntAct/BioGRID) [PMID 26496610]; MAP4 (BioGRID) [PMID 23824909]; MAPK11 (BioGRID) [PMID 23824909]; MAPK7 (BioGRID) [PMID 23824909]; MAPRE1 (BioGRID) [PMID 23824909, 34079125]; MAPT (IntAct) [PMID 35063084]; MAT2B (BioGRID) [PMID 23824909]; MCL1 (BioGRID) [PMID 23341456]; MCM5 (BioGRID) [PMID 23824909]; MCM6 (BioGRID) [PMID 23824909]; MCM7 (BioGRID) [PMID 22863883, 23824909]; MDFI (IntAct/BioGRID) [PMID 32296183]; MDP1 (BioGRID) [PMID 23824909]; MED1 (BioGRID) [PMID 23824909]; METTL21A (IntAct/BioGRID) [PMID 23824909, 28514442, 33961781]; METTL3 (IntAct/BioGRID) [PMID 29507755]; MIA (BioGRID) [PMID 23824909]; MLF1 (IntAct) [PMID 25036637]; MLF2 (IntAct/BioGRID) [PMID 25036637, 26496610]; MLST8 (BioGRID) [PMID 33961781]; MPL (BioGRID) [PMID 23824909]; MRPL38 (IntAct/BioGRID) [PMID 32296183]; MRPS10 (BioGRID) [PMID 23824909]; MVP (BioGRID) [PMID 22863883].
BAG3 interacts with MYBPH (BioGRID) [PMID 23824909]; MYC (BioGRID) [PMID 29467282, 35013218, 36424410]; MYH6 (BioGRID) [PMID 27034027]; NAA40 (BioGRID) [PMID 33916271]; NANP (BioGRID) [PMID 23824909]; NANS (BioGRID) [PMID 23824909]; NAP1L1 (BioGRID) [PMID 23824909]; NAP1L5 (BioGRID) [PMID 23824909]; NASP (BioGRID) [PMID 23824909]; NCL (BioGRID) [PMID 23824909]; NDP (BioGRID) [PMID 23824909]; NDUFA5 (BioGRID) [PMID 35066290]; NDUFB4 (IntAct/BioGRID) [PMID 26496610]; NECTIN3 (BioGRID) [PMID 23824909]; NEDD8 (BioGRID) [PMID 33665565]; NEFL (IntAct) [PMID 32814053]; NEK9 (IntAct/BioGRID) [PMID 26496610]; NETO1 (BioGRID) [PMID 23824909]; NFKBIB (BioGRID) [PMID 23824909]; NIBAN3 (IntAct/BioGRID) [PMID 32296183]; NOTO (IntAct/BioGRID) [PMID 32296183]; NPAS1 (BioGRID) [PMID 33961781]; NQO1 (BioGRID) [PMID 23824909]; NR1H3 (IntAct/BioGRID) [PMID 32296183]; NR2C2AP (BioGRID) [PMID 23824909].
BAG3 interacts with NRSN1 (BioGRID) [PMID 33961781]; NT5C3A (BioGRID) [PMID 23824909]; NUBP2 (BioGRID) [PMID 23824909]; NUP93 (BioGRID) [PMID 23824909]; NXF1 (BioGRID) [PMID 22658674]; OLA1 (BioGRID) [PMID 23824909]; OR10G3 (BioGRID) [PMID 23824909]; OR2T35 (BioGRID) [PMID 23824909]; OR5T1 (BioGRID) [PMID 23824909]; OR8D4 (BioGRID) [PMID 23824909]; OR8H2 (BioGRID) [PMID 23824909]; OSGEP (IntAct) [PMID 32296183]; OSMR (IntAct/BioGRID) [PMID 26496610]; OVOL2 (BioGRID) [PMID 23824909]; P4HA2 (IntAct/BioGRID) [PMID 28514442]; P4HB (BioGRID) [PMID 23824909]; PABPC1 (BioGRID) [PMID 23824909]; PABPC4 (BioGRID) [PMID 35066290]; PAFAH1B2 (BioGRID) [PMID 23824909]; PAIP2 (BioGRID) [PMID 23824909]; PANX1 (IntAct/BioGRID) [PMID 26496610]; PARP1 (BioGRID) [PMID 23824909, 35066290]; PBLD (BioGRID) [PMID 23824909]; PCDHGB2 (BioGRID) [PMID 23824909]; PCP2 (BioGRID) [PMID 23824909].
BAG3 interacts with PDCD6 (BioGRID) [PMID 23824909]; PDCD6IP (BioGRID) [PMID 23824909]; PDE9A (IntAct/BioGRID) [PMID 25416956, 32296183]; PDGFC (BioGRID) [PMID 23824909]; PDLIM3 (BioGRID) [PMID 23824909]; PDLIM7 (IntAct/BioGRID) [PMID 23824909, 25036637, 28514442, 32296183, 33961781]; PEBP1 (BioGRID) [PMID 23824909]; PEF1 (BioGRID) [PMID 23824909]; PELO (IntAct) [PMID 32814053]; PFN1 (BioGRID) [PMID 34079125]; PGK1 (BioGRID) [PMID 23824909]; PGM2 (BioGRID) [PMID 23824909]; PGM3 (BioGRID) [PMID 23824909]; PHGDH (BioGRID) [PMID 35066290]; PHLDB1 (IntAct/BioGRID) [PMID 25036637]; PIGV (BioGRID) [PMID 23824909]; PIH1D2 (IntAct/BioGRID) [PMID 32296183]; PINK1 (BioGRID) [PMID 31300519]; PIP (BioGRID) [PMID 35066290]; PKM (BioGRID) [PMID 34951719]; PLA2G10 (IntAct/BioGRID) [PMID 32296183]; PLA2G6 (BioGRID) [PMID 23824909]; PLCG1 (BioGRID/HPRD) [PMID 10980614, 21233200]; PLD2 (BioGRID) [PMID 35007762]; PLEC (BioGRID) [PMID 23824909].
BAG3 interacts with PLEKHB1 (IntAct/BioGRID) [PMID 32296183]; PLXNA3 (IntAct/BioGRID) [PMID 26496610]; PNISR (IntAct/BioGRID) [PMID 26496610]; PNPLA5 (IntAct/BioGRID) [PMID 28514442, 33961781]; POLR2H (BioGRID) [PMID 23824909]; POT1 (IntAct/BioGRID) [PMID 21044950]; PPA2 (BioGRID) [PMID 23824909]; PPIL3 (BioGRID) [PMID 23824909]; PPP2CA (BioGRID) [PMID 23824909]; PPT2 (BioGRID) [PMID 23824909]; PRDM6 (IntAct/BioGRID) [PMID 32296183]; PRKAG3 (BioGRID) [PMID 23824909, 33961781]; PRKAR1B (IntAct/BioGRID) [PMID 32296183]; PRKDC (BioGRID) [PMID 23824909]; PRKN (BioGRID) [PMID 35256949, 35987950]; PRPF8 (BioGRID) [PMID 28515276]; PRPH (BioGRID) [PMID 34079125]; PRPS2 (BioGRID) [PMID 23824909]; PRR34 (IntAct/BioGRID) [PMID 32296183]; PRRG2 (BioGRID) [PMID 23824909]; PSAP (BioGRID) [PMID 22863883]; PSAT1 (BioGRID) [PMID 23824909]; PSMA2 (BioGRID) [PMID 23824909]; PSMA3 (BioGRID) [PMID 23824909]; PSMA5 (BioGRID) [PMID 23824909].
BAG3 interacts with PSMA6 (BioGRID) [PMID 23824909]; PSMA7 (BioGRID) [PMID 23824909]; PSMB1 (BioGRID) [PMID 23824909]; PSMB3 (BioGRID) [PMID 23824909]; PSMB4 (BioGRID) [PMID 23824909]; PSMB5 (BioGRID) [PMID 23824909]; PSMC1 (BioGRID) [PMID 23824909]; PSMC2 (BioGRID) [PMID 23824909]; PSMC3 (BioGRID) [PMID 23824909]; PSMC5 (BioGRID) [PMID 23824909]; PSMD10 (BioGRID) [PMID 23824909]; PSMD12 (BioGRID) [PMID 23824909]; PSMD2 (IntAct/BioGRID) [PMID 23824909, 25036637]; PSMD3 (BioGRID) [PMID 23824909]; PSMD5 (BioGRID) [PMID 23824909]; PSMD8 (BioGRID) [PMID 23824909]; PSMD9 (BioGRID) [PMID 23824909]; PSME1 (BioGRID) [PMID 23824909]; PSME2 (BioGRID) [PMID 23824909]; PSME3 (BioGRID) [PMID 23824909]; PSMG1 (BioGRID) [PMID 23824909]; PTPN14 (BioGRID) [PMID 27432908, 28675297]; PTPN2 (BioGRID) [PMID 23824909]; PTPN21 (IntAct/BioGRID) [PMID 32296183]; PWWP3A (BioGRID) [PMID 23824909].
BAG3 interacts with PXN (BioGRID) [PMID 34079125]; PYCR1 (BioGRID) [PMID 23824909]; RAB1A (BioGRID) [PMID 23824909]; RAB1B (BioGRID) [PMID 23824909]; RAB2B (BioGRID) [PMID 23824909]; RAB4A (BioGRID) [PMID 23824909]; RAB5A (BioGRID) [PMID 23824909]; RAB7A (BioGRID) [PMID 23824909]; RANBP2 (BioGRID) [PMID 23824909]; RANGAP1 (BioGRID) [PMID 23824909]; RAPSN (BioGRID) [PMID 23824909]; RASGRF2 (BioGRID) [PMID 32203420]; RASIP1 (IntAct/BioGRID) [PMID 26496610]; RASL11B (BioGRID) [PMID 23824909]; RBBP4 (IntAct) [PMID 32814053]; RC3H2 (BioGRID) [PMID 30209976]; RCOR1 (BioGRID) [PMID 34709266]; RETREG1 (IntAct) [PMID 32814053]; RIGI (BioGRID) [PMID 32513696]; RNF113A (BioGRID) [PMID 35819319]; RNF43 (BioGRID) [PMID 35676246]; RPS12 (BioGRID) [PMID 23824909]; RPS2 (BioGRID) [PMID 23824909]; RPS29 (BioGRID) [PMID 35066290]; RPSA (BioGRID) [PMID 23824909].
BAG3 interacts with RPTOR (IntAct/BioGRID) [PMID 26186194, 28514442, 33961781]; RTF2 (BioGRID) [PMID 23824909]; RTRAF (BioGRID) [PMID 23824909]; RUNX1 (IntAct/BioGRID) [PMID 32296183]; RUNX2 (BioGRID) [PMID 33961781]; RUVBL2 (BioGRID) [PMID 23824909]; S100A1 (BioGRID) [PMID 23824909]; S100A14 (BioGRID) [PMID 23824909]; S100A8 (BioGRID) [PMID 23824909]; S100B (BioGRID) [PMID 23824909]; S100G (BioGRID) [PMID 23824909]; S100P (BioGRID) [PMID 23824909]; SAE1 (BioGRID) [PMID 23824909]; SAP30 (IntAct) [PMID 32814053]; SCAMP3 (IntAct/BioGRID) [PMID 26496610]; SCIN (BioGRID) [PMID 23824909]; SDC1 (BioGRID) [PMID 23824909]; SEC13 (BioGRID) [PMID 23824909]; SEC16A (IntAct/BioGRID) [PMID 26496610]; SEM1 (BioGRID) [PMID 23824909]; SENP1 (BioGRID) [PMID 23824909]; SF3B2 (IntAct/BioGRID) [PMID 26496610]; SF3B4 (IntAct/BioGRID) [PMID 23824909, 25416956, 32296183]; SH3YL1 (BioGRID) [PMID 23824909]; SHISA6 (IntAct/BioGRID) [PMID 32296183].
BAG3 interacts with SIAH1 (IntAct/BioGRID) [PMID 32296183]; SIRT2 (BioGRID) [PMID 35066290]; SKP1 (BioGRID) [PMID 23824909]; SKP2 (BioGRID) [PMID 28624440]; SLC16A11 (IntAct) [PMID 28666119]; SLC25A5 (BioGRID) [PMID 23824909]; SLC25A6 (IntAct/BioGRID) [PMID 26496610]; SLC27A3 (IntAct/BioGRID) [PMID 28514442]; SLC35E3 (BioGRID) [PMID 23824909]; SLC7A1 (BioGRID) [PMID 23824909]; SMAD3 (BioGRID) [PMID 23824909]; SNN (BioGRID) [PMID 23824909]; SNW1 (BioGRID) [PMID 35066290]; SNX20 (BioGRID) [PMID 33961781]; SNX6 (BioGRID) [PMID 35831314]; SOAT2 (BioGRID) [PMID 23824909]; SOD1 (IntAct) [PMID 21252941]; SOHLH1 (BioGRID) [PMID 33961781]; SORBS2 (BioGRID) [PMID 23824909]; SORBS3 (BioGRID) [PMID 23824909]; SOX2 (IntAct/BioGRID) [PMID 23667531]; SPAG16 (BioGRID) [PMID 23824909]; SPIN1 (BioGRID) [PMID 23824909]; SPINT2 (IntAct/BioGRID) [PMID 26186194, 28514442, 33961781]; SPRTN (BioGRID) [PMID 33567341].
BAG3 interacts with SPRY1 (BioGRID) [PMID 23824909]; SPRY2 (BioGRID) [PMID 32296183]; SQSTM1 (IntAct/BioGRID) [PMID 19229298, 23824909, 29405094, 34079125]; SRP19 (BioGRID) [PMID 23824909]; SRPK2 (BioGRID) [PMID 26167880]; SSBP2 (BioGRID) [PMID 23824909]; SSH2 (BioGRID) [PMID 23824909]; ST13 (BioGRID) [PMID 23824909]; ST6GALNAC4 (BioGRID) [PMID 23824909]; STARD7 (BioGRID) [PMID 23824909]; STIL (IntAct/BioGRID) [PMID 26638075]; STK16 (BioGRID) [PMID 23824909]; STK40 (BioGRID) [PMID 28089446]; STMN1 (BioGRID) [PMID 23824909]; STUB1 (IntAct/BioGRID) [PMID 22863883, 25036637, 26496610, 31500722, 34951719, 35066290]; SUGT1 (BioGRID) [PMID 23824909]; SYNPO (IntAct/BioGRID) [PMID 26496610, 30744518]; SYNPO2 (BioGRID) [PMID 23434281]; TAGLN (IntAct/BioGRID) [PMID 23824909, 32774160]; TBC1D3B (BioGRID) [PMID 32296183]; TBC1D3C (BioGRID) [PMID 32296183]; TBC1D3G (IntAct/BioGRID) [PMID 32296183]; TERF1 (BioGRID) [PMID 20811636]; TERF2 (BioGRID) [PMID 20811636]; TET3 (IntAct/BioGRID) [PMID 26496610].
BAG3 interacts with TFAP2A (BioGRID) [PMID 23824909]; TIMM10 (BioGRID) [PMID 23824909]; TIMM9 (BioGRID) [PMID 23824909]; TIMP2 (BioGRID) [PMID 23824909]; TINF2 (IntAct/BioGRID) [PMID 21044950]; TJP1 (BioGRID) [PMID 34079125]; TMEM126A (IntAct/BioGRID) [PMID 26496610]; TMEM174 (IntAct/BioGRID) [PMID 23824909, 32296183]; TMEM207 (BioGRID) [PMID 23824909]; TMEM252 (BioGRID) [PMID 23824909]; TMEM270 (BioGRID) [PMID 23824909]; TMEM92 (BioGRID) [PMID 23824909]; TMIGD2 (BioGRID) [PMID 23824909]; TMSB10 (BioGRID) [PMID 23824909]; TNFAIP1 (BioGRID) [PMID 26186194, 33961781]; TNK2 (IntAct/BioGRID) [PMID 19144635, 26496610]; TOM1L2 (BioGRID) [PMID 23824909]; TP53BP2 (BioGRID) [PMID 32296183]; TPD52 (BioGRID) [PMID 23824909]; TPRKB (BioGRID) [PMID 23824909]; TPT1 (BioGRID) [PMID 23824909]; TRAPPC2L (BioGRID) [PMID 23824909]; TRIAP1 (BioGRID) [PMID 23824909]; TRIB3 (IntAct/BioGRID) [PMID 32296183]; TRIM14 (BioGRID) [PMID 29053956].
BAG3 interacts with TRIM27 (IntAct/BioGRID) [PMID 32296183]; TRIM67 (BioGRID) [PMID 36215168]; TRIM69 (BioGRID) [PMID 23824909]; TRIP6 (IntAct/BioGRID) [PMID 32296183]; TSC1 (IntAct/BioGRID) [PMID 32296183]; TTC1 (IntAct/BioGRID) [PMID 26496610]; TTC32 (BioGRID) [PMID 23824909]; TULP4 (BioGRID) [PMID 33961781]; TWF2 (BioGRID) [PMID 23824909]; UBA1 (BioGRID) [PMID 23824909]; UBA2 (BioGRID) [PMID 23824909]; UBAC2 (IntAct/BioGRID) [PMID 26496610]; UBAP2L (BioGRID) [PMID 23824909]; UBE2C (BioGRID) [PMID 23824909]; UBE2G2 (BioGRID) [PMID 23824909]; UBE2I (IntAct) [PMID 20936779]; UBE2K (BioGRID) [PMID 23824909]; UBE2L3 (BioGRID) [PMID 23824909]; UBE2M (BioGRID) [PMID 28581483]; UBE2N (BioGRID) [PMID 23824909]; UBE2Z (BioGRID) [PMID 23824909]; UBXN6 (BioGRID) [PMID 23824909]; UCHL3 (BioGRID) [PMID 23824909]; UGDH (BioGRID) [PMID 23824909]; UNC5CL (BioGRID) [PMID 23824909].
BAG3 interacts with UNK (BioGRID) [PMID 29395067]; UNKL (IntAct/BioGRID) [PMID 32296183]; URB2 (BioGRID) [PMID 23824909]; URGCP (BioGRID) [PMID 33961781]; UROD (BioGRID) [PMID 23824909]; USF1 (BioGRID) [PMID 23824909]; USP9X (BioGRID) [PMID 27120977]; VASP (BioGRID) [PMID 34079125]; VDAC1 (BioGRID) [PMID 23824909]; VIM (BioGRID) [PMID 23824909, 34079125]; VPS37B (IntAct/BioGRID) [PMID 32296183]; WBP2 (IntAct/BioGRID) [PMID 23824909, 25036637, 32296183]; WDFY3 (BioGRID) [PMID 23824909]; WDR1 (BioGRID) [PMID 23824909]; WDR37 (BioGRID) [PMID 33961781]; WFS1 (IntAct) [PMID 32814053]; WIPF1 (BioGRID) [PMID 23824909]; WIPI2 (IntAct) [PMID 20562859]; WNK1 (BioGRID) [PMID 20936779]; XIRP2 (BioGRID) [PMID 33961781]; XPNPEP1 (BioGRID) [PMID 23824909]; XPNPEP3 (BioGRID) [PMID 23824909]; YAP1 (BioGRID) [PMID 27684187]; YKT6 (BioGRID) [PMID 23824909]; YWHAB (BioGRID) [PMID 23824909].
BAG3 interacts with YWHAE (BioGRID) [PMID 23824909]; YWHAG (IntAct/BioGRID) [PMID 23824909, 36931259]; YWHAH (IntAct/BioGRID) [PMID 23824909, 36931259]; YWHAQ (BioGRID) [PMID 23824909]; YWHAZ (BioGRID) [PMID 23824909]; ZBTB3 (BioGRID) [PMID 23824909]; ZBTB38 (BioGRID) [PMID 29490077]; ZCCHC14 (BioGRID) [PMID 23824909]; ZMPSTE24 (BioGRID) [PMID 23824909]; ZNF3 (BioGRID) [PMID 23824909]; ZNF426 (BioGRID) [PMID 23824909]; ZNF428 (BioGRID) [PMID 23824909]; ZNF655 (BioGRID) [PMID 23824909]; ZRANB1 (BioGRID) [PMID 35944360]; ZSCAN20 (BioGRID) [PMID 23824909]; ZYX (BioGRID) [PMID 34079125].
BAG3 is in a complex with HSPA8 (CORUM) [PMID 20060297]; HSPB8 (CORUM) [PMID 20060297]; STUB1 (CORUM) [PMID 20060297].